Organism: Homo sapiens
Source: Harmonizome dataset Tabula Sapiens Gene-Cell Associations
Set type: cell type
Association: gene-cell type associations by differential expression of gene across cell types
Measurement: gene expression by RNA-seq

Genes (100):
TBX4 CCDC102B LZTS1 TIMP1 EGFL6 WFDC1 BATF3 PRPS2 ENO3 TPM1 POPDC2 ABCA3 HACD1 PEBP4 NAPSA NREP MYOM1 NRL KHK ASB2 SLC8A1 CSTB FBN2 TNNT2 RAB11FIP3
SLC25A4 POPDC1 SFTPD BAMBI MMP15 TXNDC5 ROM1 LAPTM4B SFTA2 APOC1 ACTA2 PFKP TPM2 FLNC MLLT11 TAGLN PKIA CRYZ AK4 CRYAB PPP1R14A HSPB7 GSTM3 DOK4 FILIP1
NAV1 AKR1B1 EMC10 LPCAT1 CPS1 ALPK3 CLIC3 CMBL RNF152 SERPINE1 PPP1R12B FN1 ISYNA1 UNC45B HRC SLC22A31 FADS2 PLN MYH11 CRYL1 TMOD1 GCHFR SFTPB FDX1 IL33R
SNTA1 MYL9 RBPMS2 C1QTNF4 RAMP1 NES ITGA8 TFR2 ILDR2 SLC4A4 CSF3 SOX12 FGF18 HOPX NEXN SERPINE2 MDH1 NPPA NAT14 ECHDC3 TMEM158 LRRC49 MYL3 DACT3 MUC1

Gene list: Lung-smooth muscle cell
smooth muscle cell from lung associated with CL_0000192 (Tabula Sapiens)
